# HEY

Organism: Homo sapiens
Source: Harmonizome dataset DepMap CRISPR Gene Dependency
Set type: cell line
Association: gene-cell line associations by sensitivity of cell line to gene knockdown
Measurement: relative cell proliferation

Genes (1588):
AQP4, HS3ST4, MEP1B, VSIG4, ESM1, B4GALT6, TUT4, N4BP2, GLYAT, ERBIN, ADCY10, SLC35D4, FIGN, DEFB1, CTH, KRTAP19-2, INSL5, PHKA1, MAGI3, SMIM14, AKAP12, ARK2N, DGAT2L6, DSC1, ADH1B,
BBS2, NAV3, WASF3, NEK2, ETV3L, NIPA1, ARMCX2, LRRC66, MOB1B, PLEKHO2, ANXA5, SCN11A, KIF21A, CA8, TIGD2, CCNG1, ERICH3, ATG4C, ALPK1, ALS2, SMPDL3A, HMMR, CABYR, ELK3, TMPRSS11B,
JADE1, TRARG1, LILRA1, NTNG1, HRCT1, RNF19A, PTPRK, PKD2, UBE2L6, MYL1, COL10A1, PECR, ALDH1A2, NNT, IFNB1, CHMP4A, HNRNPH2, TRIM68, LRIT3, RBMS2, GRIN2B, CGNL1, CD99L2, BEST1, SHISA3,
ACADM, GPR12, CCL22, CRISP2, ASGR2, TRIM13, ADGRG5, EDA2R, CNTNAP5, UGT1A7, SLC35D3, PLPP3, IMPA1, FPGT, MYO1E, MEGF8, SPMIP8, MYZAP, BDNF, AKIP1, ORMDL2, PDZD11, GJB1, SULT1A2, AMTN,
TSPAN11, SLC9A2, MMP24, CPED1, PARP11, TMEM150C, MRAP, CCDC138, SLC5A2, CEACAM19, BAZ2B, DCAF4L1, ACER1, DNALI1, ACTA2, UCHL1, SH3GLB1, GPR161, CEP57L1, INVS, LRRC40, NPFF, POC1B, TPGS2, THAP9,
HOOK1, GP2, ACVRL1, CDKN2C, HSD17B11, SLC12A2, C2CD3, OSBPL1A, NEXN, TTR, ESYT3, WSCD1, RNF13, COL25A1, SPMIP10, ANXA13, DNAH3, SLC10A4, VIM, UHMK1, HRH2, RIMKLA, KRTAP23-1, TM4SF19, EPYC,
IL36RN, SLC44A5, SLURP2, BDH1, PAWR, MLLT11, SAXO5, CLEC12A, GPR176, SYCE3, RNF125, CASK, HCN1, STK33, AP2A2, RBBP9, FCGR2A, COL15A1, S100A6, NDN, AGER, PDLIM1, FBXL20, ABCG2, KIFC1,
MITD1, ITFG2, SPRR4, TMEM217, RHAG, BRWD3, KIF9, IL36R, ADD2, GJB6, VAMP5, ABCC5, MPL, ORMDL1, LRRK2, MAP3K19, KRTAP10-10, TMEM109, TMEM79, AGL, MELK, TENM1, LOXL4, CDR2, TM7SF3,
RABL2B, MPZ, TUBA3C, ACKR2, PUM3, AOX1, AWAT1, OTOR, RETN, NEGR1, HLA-DOA, CLDN16, PTPN18, TTBK2, RBL2, LAMC2, ARR3, BAAT, ALMS1, DYNLT5, MEP1A, RTP4, SERPINF2, CGRRF1, SLC16A14,
ACVR1B, MAP4, KIAA0753, ABCA3, SLC7A8, NAGK, KCTD7, WNT9B, RAVER2, PTBP2, SLC1A4, KLHL42, LY6G6C, LGSN, PHYHD1, DEPDC1, RAD54B, FXR1, CATSPERH, RTL5, APBA2, ABCC10, TMEM132A, ENAM, PIN4,
SEMA6A, UBQLN2, ZNF318, MGME1, CPA5, TOR1B, CLDN1, LRP11, TBK1, LRRC59, LIN37, VAV3, NT5DC1, WDSUB1, PARP4, ZBTB5, MTCL2, CMTR2, OPCML, LAMTOR5, RIMS1, CAPN13, SLC25A44, METTL5, GALNT6,
SGIP1, IFNL1, ANKS6, FGF5, PLA2R1, AOPEP, WDR53, B3GALT2, ZNF541, ENG, PKDREJ, TAGLN2, SDF2, TRPV1, REG4, SHISA2, RGS10, RARG, LETMD1, GPR21, DNAJC24, CXCL16, PHPT1, TMEM38B, NKAIN2,
TMEM92, ZNF35, ZNF644, TMTC1, DST, GNPDA1, BHLHA9, E2F5, BASP1, NAALADL1, DERL1, JPT1, IL36A, CIDEB, SLC25A30, TRIM22, ITGAE, NRROS, ADAMTS6, TUBB6, SUN2, RAB5A, MOB1A, PGLYRP4, SEMA4A,
B4GALNT2, PTGFRN, GNAT2, PPIC, AVPI1, CIMAP2, CREB3L4, DIAPH2, ASB15, ZCCHC13, ADCY4, SLC5A1, TECTA, CZIB, FAM117A, FCRL2, GREM1, ZNF280C, RFX2, NIPA2, GPRIN3, ARFIP2, C21orf91, MYSM1, RNASE6,
TUBA4A, NLGN3, TSPAN8, RAP1GAP2, PPP1R16B, CHD1, PDLIM4, SLCO2A1, SP4, CSPP1, TMEM185A, PLEKHA5, FAN1, CNGA4, ZFPM2, DAAM1, SRPK2, LAT, ANKRD33, SLC61A1, PEA15, CREB1, RPS27L, KCNN1, IL17REL,
TOPAZ1, SIGLEC15, PKHD1, PEX11G, GSTM4, ENO2, CPEB3, CHD7, ATF7, DHRS2, CARTPT, KLHL18, PPP2R5C, DMXL2, SMAD3, CCR1, KLHL20, ST6GALNAC3, CSRP2, CDCP2, RPRM, HOXA7, MTX1, ZWILCH, SAMD11,
XAF1, CYREN, PITPNA, AGK, UBQLN3, PGLYRP3, VWA7, FADS6, APOBEC3D, DUS3L, DSG3, CELF4, ZBTB9, DSTN, ARHGAP18, NIM1K, TNFRSF19, ZC3H12A, CCDC85A, DNAJC6, ZNF214, APOOL, GINM1, ANKRD2, CPSF7,
NHSL3, M1AP, TBC1D4, STRA8, TRIM33, KCNIP2, PLA2G12A, HOGA1, PICK1, GYG1, DPH5, LYPD1, LRGUK, YAF2, APOF, ITGA1, DAZAP2, DBH, CNGA2, FTHL17, ARHGEF11, NTSR1, GPRC5A, MANBAL, GCHFR,
ITGA5, CYB561D1, TREM2, BOLA1, PLBD1, DUSP26, ACTBL2, CHRM5, PSD2, CDPF1, MEGF11, ST6GALNAC5, SLC71A1, ACBD4, TLL2, SMOC1, CDCA4, SLC30A8, DCST1, TTC39A, KRT85, CAMK2D, WFDC12, WNT1, POLD4,
SLCO1B3, GCAT, HADHA, ASB12, DHRS1, SLC24A1, CD180, TXK, SLC29A1, TAX1BP3, FBXO34, DENND1B, PCSK7, DYNC2I2, PLA2G4E, DYNLT1, SLC15A1, MTFR1, ACSF2, SLC45A3, PDZK1, ACMSD, LIN9, FAM177A1, HSF5,
CTLA4, KAT14, EEF2K, PLXNB1, GTSF1, SPTSSB, KYNU, DOC2A, PPM1E, GALK1, FBN2, BTG3, EFCAB7, GCK, ECPAS, USP20, NOD2, YY2, CHST10, CIMIP4, PRADC1, PPP1R14D, TAL1, GNS, IFFO1,
HNRNPDL, GCC1, IFI44, LRRIQ1, PRPF40B, PTPN22, FAM193B, PDS5B, LAMA3, GNB3, SYT1, PIDD1, CD37, FAF1, TNS2, MORF4L1, RAB37, CNFN, CES2, TESK2, RLIG1, IFNGR2, EIF4EBP2, REPS1, INSRR,
TMEM150A, TMEM69, RAB4B, TSPOAP1, PHACTR2, NLRP1, MOB3C, CHMP4C, S100A10, MOCS2, MEST, BMPER, HK3, CYP20A1, WDR19, WWP1, INO80C, KIAA0930, PAX8, GORASP1, CTBS, CAPN1, BEND4, AFP, RTKN,
CRIM1, PLPP1, SLC12A1, CLDN2, ARFGEF3, TRAPPC9, HES1, C8A, LSM14B, HOXC11, PRSS53, RMND1, SPNS3, RBBP7, POLH, FOXJ3, SYNGR2, PTCHD1, C19orf47, SLC68A1, CHSY3, PPP1R3C, AASDH, UBL4B, LENG9,
CD3D, NPR1, STRN3, GPBP1, BCKDHB, ZNF526, TMEM250, MINAR2, UBXN2B, ATG12, PPM1L, ASL, MMP19, KCNS2, DSG4, GSAP, UBXN6, RNF38, DRD5, C9orf152, PSME3, LTBR, ZNF668, TMEM248, ARMC9,
IMPACT, NIN, LAMA2, TRIM69, TAB1, CBX1, ERAP1, DRP2, ALB, FAM178B, GDF6, LCOR, AVIL, IGLL1, PRCD, C1QL4, ASB17, MRGPRD, NUSAP1, ODF1, IL17RA, TBC1D10B, SLC29A3, PFKM, TAAR8,
CTSG, ADA2, PERP, EPHA10, IRF3, DHH, C6orf141, PPP4R3B, CTTNBP2NL, SPX, MARCO, CTDSP2, TEC, CEP95, CLIC3, COTL1, ZC3H7A, INKA2, SPATA25, GUF1, IL1B, XYLB, KRT6A, ITPKB, CCDC167,
ASZ1, PTGR2, FRMD1, CCDC88A, PRDM12, LENEP, KLRC2, SIDT1, ATP5MC2, C8orf74, LRRC42, TMT1B, TXNDC9, KRTAP9-6, AMBN, SRPK1, DAP, MAT1A, PAK2, ATP6V1C2, REXO1, PTK7, PCDH10, RASSF6, PSMA8,
TAF9, S100A14, LYPLA1, VKORC1, GJD2, EMC2, IFT74, CPSF4L, RHBDD1, DGKI, UGT2B17, SLC2A10, APOC4, LY9, TMEM160, GRID2, RNF115, LMBR1L, PRICKLE1, ASB8, TMEM177, ODF2, OVOL1, PTGR1, NXPH2,
PUS7L, APBB2, LYSMD1, SOCS7, HDDC2, TEX38, GOT1L1, HOXB1, CCDC24, RLIM, GZMK, FGFR1OP2, TTLL7, VEZF1, CEP120, ENOSF1, SLC38A10, FAM78B, DMRTB1, TPP1, CA9, RAPH1, TXNDC17, ARL6IP6, ATXN2L,
NSUN7, KIF1C, VCPIP1, C1orf122, ELF2, TLN2, PRG4, SLC35E3, CRYGS, IL23R, MDH1B, FOXM1, DGKG, LIMCH1, NACC2, TSSK4, CSNK1A1L, KDM3A, SDCBP, LYPD2, ZNF235, CERCAM, ZBTB2, UGT2B11, PRR11,
CCNO, RAD51B, BNIPL, NIBAN2, CXCR5, POMGNT2, PLPPR3, ANXA2R, ZNF630, SLC1A7, SLC26A6, SPMAP2L, CACHD1, HSPA4L, PHC3, ZDHHC1, PRL, RNF183, NPAP1, HRG, KRTAP4-5, ARFGAP3, SERINC4, MBIP, ZC3H12B,
DCAF6, PNMA5, DGKA, TSEN15, NLRP5, DOCK7, ZNF225, METTL15, APOBEC3H, GPHA2, ARID4B, STARD8, DPF3, OSBPL10, TRHDE, FBXO42, SHISA5, SHROOM1, RSPO1, IRGQ, GLS2, PLIN5, NCR3, MAL, TMEM171,
CAMKK1, MPHOSPH8, KCTD12, DPP8, C16orf46, B3GALT1, GBA2, MRC2, CPT1B, SAMD5, REST, COL2A1, BLVRA, TEX11, ZAR1L, PROCA1, PTGER3, RTN4RL2, SCFD2, TMEM59, TBC1D30, SENP5, NMNAT2, VAV1, CCR10,
UTRN, RNF138, SPN, PEX7, ADIG, ALDOC, TANC1, SREK1IP1, GABRA5, CYB5R1, B3GNT8, DEDD2, LIN54, CLIP4, NBEA, TSR3, CC2D1B, SCUBE2, ZNF256, ARL2BP, QSOX2, SMYD4, GHRH, CAMK1, SLC27A3,
SERF2, PRRC2B, EDDM3B, DNAJC14, HCN3, PSTPIP2, LMF1, CD160, NDUFAF2, KCNB2, MRGPRX2, PRAG1, ACKR1, ODAD1, SPAG7, SATB2, SLC13A1, MSGN1, KATNIP, ZNF106, TYW2, CISD3, CLEC16A, SCAMP5, TMPPE,
ZNF621, TMEM68, TPBG, UNK, CCN4, WDR31, P2RY4, TEKT4, PLA2G4B, TPST1, BORCS8, FSCN3, PDE8B, GJA9, PPP2R5E, PROK1, TRABD2B, SMYD5, CTF1, CYP19A1, CREBL2, NFAM1, SPIN4, FZR1, PEX39,
STARD9, ZSCAN22, SOCS4, SNAP91, MPLKIP, GCM1, VILL, RAB3A, HCRTR2, TTC22, ACOT11, ATP5MC1, APTX, BRD3, LOX, CDC25B, INPP4A, CNBD2, PEBP1, CADM3, GAA, BEST2, NPR2, BTRC, PTGER2,
JUN, PIMREG, ACTR1B, TRIP4, RBP4, ARHGEF38, RAB33A, FKBP8, CSNK1G1, ADCY5, BAG4, VOPP1, MAP10, CELA1, OGFOD1, VEPH1, CDSN, CEP162, EPS15, MMP16, DALRD3, DLEU7, ZNF691, DHX35, C2orf42,
USB1, LCA5, TAAR6, DPH6, TLCD4, SHISAL2A, SCN5A, BBS7, PHF7, SGMS2, GREB1L, CDH2, SLC6A17, ABHD12B, TMBIM6, FOXJ1, NSMAF, CXCR3, PRRT4, SDR39U1, ARHGEF37, AGGF1, CLDN7, CIRSR, SULT2A1,
ANKRD39, ESCO2, ADCY6, CABLES1, SMS, FKBP11, VSTM2B, AASS, USP1, EHHADH, FCRLB, CCNT1, GGT6, PARL, MCTP1, CBFA2T2, FGF12, TYRO3, RP1L1, DHX34, STEEP1, LSM14A, SMIM19, KRT73, BAZ2A,
COL27A1, CXCR6, DNAJC19, PARVG, HIPK4, LRCH3, PRRT3, NUDT15, OSGEPL1, EGF, MYH7, KDR, SFXN3, TRIM3, NFXL1, STXBP5, FCER1G, UBE2V2, DBI, CRACD, MIOX, ULK4, TEX35, HPS6, EXOC3L1,
DUSP12, GLP1R, TIA1, ZNF474, PDIA3, ZKSCAN2, TBL2, MTMR11, VWA3B, KHDC1L, TMEM47, IPO5, CCN2, KCNV1, RBM41, MYL9, CD69, RAPGEF3, CLPTM1, GNMT, MSMP, USP3, MCOLN2, CYB5D2, KCNU1,
MPHOSPH6, ZZZ3, USF1, ARHGEF26, RNF43, EML6, TDRD3, PROCR, PIP4K2C, EPCIP, FAM186A, JPH3, KLF8, MAST3, CCDC158, FYCO1, C3orf70, PINX1, ERCC6L, HELB, NME1, APOBEC1, TM9SF1, GJA1, NT5C1A,
LACRT, PPP2R5D, ADAMTS8, ZDHHC3, HEATR6, GTPBP2, NHSL1, PRM2, CST5, PPM1D, HECW2, PGAP4, ZBTB8A, COL24A1, LEO1, FAM163B, LCA5L, TEAD4, ZGRF1, FTMT, GLYCTK, TMPRSS11E, MELTF, BIN2, RAB32,
SLC25A38, SOFU1, FASTKD2, MANSC4, MEI1, SYNCRIP, ZNF730, PRKAA2, SHPK, RNF139, VANGL2, BLOC1S2, CSGALNACT1, SLCO4C1, TIMM17A, ZP2, OTUD7A, RAB23, ZFHX4, FIBCD1, PABIR1, ACOT6, NRN1L, DDX43, APMAP,
RAC2, BANF2, LMNA, MARF1, TOR1A, P2RY10, SNCAIP, KRTAP12-4, POM121, SMIM29, MCPH1, MAP1LC3A, C14orf119, FMO2, GBP6, PCDH18, XKR4, POLR2M, CCDC175, SLC4A8, NABP1, SGSM2, SLFNL1, ZNF462, LAMB1,
DNAJB2, XKR6, TNFAIP1, ATP5MC3, NPAS1, UROC1, AP5B1, TMED6, ADH6, PTPN5, C3orf18, UQCC3, POPDC3, MPV17L, LRCH1, HFM1, ELMO2, KCNMB1, FSBP, DNAH14, FAS, C12orf43, ATG10, FCRL6, OLFML2B,
OTOP2, ADGRF4, AMACR, TAF3, ZNF99, MTCL1, USP33, NLRP9, NEUROD4, PPM1A, FAM47E, CCDC17, PLSCR5, SPATA13, GLYATL3, KYAT3, SLC39A5, DYNLT3, FCRL1, TPM1, EFR3B, SETD6, FRS3, PAIP1, TNFRSF21,
PPT2, BSG, ASH2L, WNT3, SACK1E, MAPK3, AMMECR1L, CUL9, CDK5RAP3, SNX18, RNF130, SLC26A4, APOM, HTR1B, ADAMTS4, CEBPG, HELQ, GUSB, ZFP69, CCNB1IP1, SPMIP5, GDPD4, FAR2, STRN4, TRIB1,
ADAMTSL5, ZNF79, MCHR1, PPIP5K1, PFKFB2, KCNIP3, BMP2K, RGMB, TRANK1, IGF2BP2, IQCF2, KCNMB4, PRAF2, ZNF589, CXorf58, CXXC1, PATE3, BNIP3, ARAP3, CHRAC1, DENND2D, TICAM1, ASXL3, GABRB1, DPH1,
TRMT6, TACSTD2, MANEAL, ATP8B2, CDKN3, ARL5B, H2AC21, IRX5, ST3GAL1, FRMPD1, MTMR4, TMPRSS9, FAM25A, KCNJ16, TPM3, NPEPL1, EIF4EBP1, TIE1, AOC2, CFAP57, PCSK9, BLOC1S4, TMIGD3, ADH5, DYRK2,
SLC13A4, PLD2, PMVK, ZNF521, TIAL1, TLCD5, MAP3K2, ANKAR, ABCC8, LRSAM1, NEK8, MPPED1, GATAD1, TRIM34, MAP3K1, GABARAPL1, WDFY2, PRDM8, ARVCF, TEX47, BFSP1, SAFB2, DNPEP, DAB1, AGXT2,
RBM34, SMTNL2, C1QL2, CDC42BPG, NLRP13, MTMR12, NETO2, MLN, SOSTDC1, ZNF200, ATCAY, LRRC30, MIB1, ABCD2, PTCH2, OLR1, TARBP2, IVD, PEAR1, XPNPEP2, WSCD2, PRRC2C, TYMP, CLDN23, TRAK1,
SYNGR4, FXYD1, TLCD1, ATP13A3, CXorf65, PGM1, C18ORF21, GPX8, THEM4, CALN1, LRRC15, FAM9C, GLMP, OSBPL9, CST3, KLK1, VCF2, EFHD2, LIX1L, PLCD1, DNAL4, ATP8A1, ODR4, GSG1L, EHD1,
THAP5, ARHGAP11A, TMEM190, ANXA2, GLIPR2, DAB2IP, SOX3, SLAMF6, VPREB3, CPT1A, CNTN1, RPRML, SND1, ALG10B, CLEC4M, E2F3, SLC31A2, KIF5A, LYRM1, GPR152, PLEKHJ1, PDK3, ORC2, TSPO2, PHF1,
RCBTB2, SCARB2, OLFM3, S100A5, B3GALT4, CCDC34, ZNF396, SLC51A, PODN, SSX1, TSPAN1, G6PD, PLXNB2, TBC1D1, HOPX, SELENBP1, FAM43A, ABHD18, ZNF367, ACSM1, XKR8, TRMT61A, ST6GALNAC4, C22orf15, DNAJC22,
GNA11, ADRB3, DUSP23, C8orf48, DGAT2, MYPOP, SYPL2, HENMT1, IGSF3, SBSPON, IRF9, EMP1, CORIN, OPN1SW, HIRIP3, CLVS1, CRNN, TIRAP, TRIM46, FAM120A, TSACC, CYP4B1, HOXB13, VDR, PTCHD4,
SLC50A1, STRIP1, MSRB3, C1D, ZNF503, SULT1C4, GALNT1, PDS5A, MOB3A, TECRL, SOAT2, MYBPHL, CEMP1, LYST, GNG10, ZBTB39, PIANP, LHFPL5, ACTL9, TAF13, POLR1D, FUBP1, PLPPR2, CFAP263, GSTM3,
MSH4, THRA, GDE1, CERS1, GAREM2, NCR3LG1, SMPX, SLC25A20, CORO2B, PRR27, LMAN2, RAB34, C18orf32, TTC13, GMFG, ADAM15, TRIM9, LAMTOR1, BTG2, RAF1, PSAPL1, ESCO1, CYP4F22, FGF7, B4GALT3,
CAPG, ZC2HC1A, FOXB2, LNX1, ZNF513, CH25H, UBE4A, NID1, NECTIN3, SERPING1, TMEM213, LIMD2, CHST4, RALGAPA2, ZFP36L1, APOH, TUBB4A, LRRC73, TLCD2, HTR1A, ZEB1, ABHD16B, CSAD, FAM168B, NAXE,
TNFSF11, SNAI3, GUCD1, FFAR4, ZFPL1, TMEM198, ANP32B, COCH, SMAD4, ETHE1, OPALIN, RAPGEF6, CCNC, SNX11, TGFB1, RAB6B, ZCCHC24, MFSD2B, FOXP4, CEP170, STAT6, TNPO1, ADGRB3, DYNC1LI1, SMIM5,
KRTAP13-3, TREX1, RNASEH2A, EPM2AIP1, NFIA, G2E3, BCAS4, ACE, EPN3, CYB5B, HMCES, WDR47, THAP10, SFN, KRABD1, NT5C1B, NUDT12, CCNT2, MMRN1, SLC75A1, GLIPR1L2, MT1B, AGO3, CBARP, GJB2,
CDS2, DENND6A, HEY2, TAF11, PBX4, MKNK1, UBE2O, KIAA2013, IGFBP6, TRIM55, SSMEM1, THSD7A, PITPNM3

Link: https://depmap.org/portal/cell_line/ACH-002140
